Gene list: Lymphoma, Large B-Cell, Diffuse
Species: Homo sapiens
Database: Enrichr library PhenGenI Association 2021
Set type: genes mapped to variants associated with a trait
Resource: https://www.ncbi.nlm.nih.gov/gap/phegeni

Genes (17):
CD86, MIR6891, RPL30P8, MIR1208, HLA-B, CDC42BPB, PVT1, LOC101927357, POLR1D, EXOC2, LINC00824, IRF4, ARAP3, RPL36AP13, MDFI, NCOA1, RPS27AP11
